Organism: Sus scrofa
Source: Gene Ontology annotations
Aspect: biological process
Evidence codes: IBA biological aspect of ancestor; IEA electronic annotation

Genes annotated directly (2):
- KAT7 (lysine acetyltransferase 7): involved in, IEA
- THPO (thrombopoietin): involved in, IBA

GO term: positive regulation of hematopoietic stem cell proliferation
Any process that activates or increases the frequency, rate or extent of hematopoietic stem cell proliferation.
Identifier: GO:1902035
Synonyms: positive regulation of hemopoietic stem cell proliferation; up regulation of hematopoietic stem cell proliferation; up regulation of hemopoietic stem cell proliferation; up-regulation of hematopoietic stem cell proliferation; up-regulation of hemopoietic stem cell proliferation; upregulation of hematopoietic stem cell proliferation
Parent terms: is a regulation of hematopoietic stem cell proliferation; is a positive regulation of stem cell proliferation
Regulates: positively regulates hematopoietic stem cell proliferation
